Organism: Candidozyma auris
Source: Gene Ontology annotations
Aspect: biological process
Evidence codes: IEA electronic annotation

Genes annotated directly: acts upstream of or within, IEA (4):
B9J08_001095, B9J08_003918, CJI97_001511, CJI97_004103

GO term: tryptophanyl-tRNA aminoacylation
The process of coupling tryptophan to tryptophanyl-tRNA, catalyzed by tryptophanyl-tRNA synthetase. The tryptophanyl-tRNA synthetase is a class-I synthetase. The activated amino acid is transferred to the 2'-OH group of a tryptophan-accetping tRNA. The 2'-O-aminoacyl-tRNA will ultimately migrate to the 3' position via transesterification.
Identifier: GO:0006436
Parent terms: is a tRNA aminoacylation for protein translation
